glial cell-derived neurotrophic factor receptor activity
Macaca mulatta, Gene Ontology annotations

Combining with glial cell line-derived neurotrophic factor and transmitting the signal from one side of the membrane to the other to initiate a change in cell activity.

Identifier: GO:0016167
Synonyms: GDNF receptor activity; glial cell line-derived neurotrophic factor receptor activity
Parent terms: is a cytokine receptor activity
Aspect: molecular function
Evidence codes: IBA biological aspect of ancestor; IEA electronic annotation

Genes annotated directly (5):
- GFRA1 (GDNF family receptor alpha 1): enables, IEA
- GFRA2 (GDNF family receptor alpha 2): enables, IEA; IBA
- GFRA3 (GDNF family receptor alpha 3): enables, IEA
- GFRA4 (GDNF family receptor alpha 4): enables, IBA; IEA
- GFRAL (GDNF family receptor alpha like): enables, IEA
